microRNA set: Chromosome 14
Species: Homo sapiens
Database: miEAA, miRBase Chromosomes precursor

microRNAs (99):
- hsa-mir-1260a
- hsa-mir-493
- hsa-mir-4708
- hsa-mir-4504
- hsa-mir-323a
- hsa-mir-496
- hsa-mir-889
- hsa-mir-412
- hsa-mir-203a
- hsa-mir-208b
- hsa-mir-134
- hsa-mir-377
- hsa-mir-5694
- hsa-mir-300
- hsa-mir-4538
- hsa-mir-1185-2
- hsa-mir-548h-1
- hsa-mir-381
- hsa-mir-770
- hsa-mir-1193
- hsa-mir-668
- hsa-mir-8071-2
- hsa-mir-7843
- hsa-mir-380
- hsa-mir-5586
- hsa-mir-544a
- hsa-mir-6764
- hsa-mir-494
- hsa-mir-758
- hsa-mir-382
- hsa-mir-4308
- hsa-mir-5195
- hsa-mir-4707
- hsa-mir-299
- hsa-mir-655
- hsa-mir-411
- hsa-mir-541
- hsa-mir-4710
- hsa-mir-9718
- hsa-mir-4709
- hsa-mir-495
- hsa-mir-2392
- hsa-mir-7703
- hsa-mir-4507
- hsa-mir-624
- hsa-mir-4706
- hsa-mir-203b
- hsa-mir-625
- hsa-mir-329-1
- hsa-mir-1197
- hsa-mir-548y
- hsa-mir-12121
- hsa-mir-5580
- hsa-mir-431
- hsa-mir-8071-1
- hsa-mir-376a-2
- hsa-mir-376a-1
- hsa-mir-7855
- hsa-mir-376c
- hsa-mir-4506
- hsa-mir-345
- hsa-mir-1185-1
- hsa-mir-151b
- hsa-mir-323b
- hsa-mir-3173
- hsa-mir-432
- hsa-mir-4503
- hsa-mir-369
- hsa-mir-329-2
- hsa-mir-136
- hsa-mir-433
- hsa-mir-654
- hsa-mir-487b
- hsa-mir-208a
- hsa-mir-342
- hsa-mir-485
- hsa-mir-1247
- hsa-mir-379
- hsa-mir-543
- hsa-mir-4539
- hsa-mir-6076
- hsa-mir-3171
- hsa-mir-539
- hsa-mir-487a
- hsa-mir-4309
- hsa-mir-665
- hsa-mir-4505
- hsa-mir-4307
- hsa-mir-6765
- hsa-mir-656
- hsa-mir-154
- hsa-mir-337
- hsa-mir-127
- hsa-mir-6717
- hsa-mir-370
- hsa-mir-409
- hsa-mir-410
- hsa-mir-4537
- hsa-mir-376b
